Organism: Sus scrofa
Source: Gene Ontology annotations
Aspect: biological process
Evidence codes: IBA biological aspect of ancestor; IEA electronic annotation; ISS sequence or structural similarity

Genes annotated directly (3):
- GPSM1 (G protein signaling modulator 1): involved in, IBA
- INPPL1 (inositol polyphosphate phosphatase like 1): involved in, ISS
- NSFL1C (NSFL1 cofactor): involved in, IBA

Genes annotated directly: involved in, IBA; IEA (5):
DCTN1, GPSM2, NUMA1, SPDL1, UBXN2B

Genes annotated directly: involved in, IEA (15):
KAT5, HDAC3, ARHGEF2, GJA1, PKHD1, HTT, ZW10, MISP, CCDC66, NDC80, PAFAH1B1, CENPA, ENKD1, CDK5RAP2, ITGB1

GO term: establishment of mitotic spindle orientation
A cell cycle process that sets the alignment of mitotic spindle relative to other cellular structures.
Identifier: GO:0000132
Synonyms: establishment of spindle orientation involved in mitotic cell cycle; mitotic spindle orientation; orienting of mitotic spindle
Parent terms: is a establishment of mitotic spindle localization; is a establishment of spindle orientation
